# DDB2

Organism: Homo sapiens
Source: Harmonizome dataset Pathway Commons Protein-Protein Interactions
Set type: interacting protein
Association: protein-protein associations from low-throughput or high-throughput protein-protein interaction data
Measurement: association by data aggregation

damage-specific DNA binding protein 2, 48kDa. This gene encodes a protein that is necessary for the repair of ultraviolet light-damaged DNA. This protein is the smaller subunit of a heterodimeric protein complex that participates in nucleotide excision repair, and this complex mediates the ubiquitylation of histones H3 and H4, which facilitates the cellular response to DNA damage. This subunit appears to be required for DNA binding. Mutations in this gene cause xeroderma pigmentosum complementation group E, a recessive disease that is characterized by an increased sensitivity to UV light and a high predisposition for skin cancer development, in some cases accompanied by neurological abnormalities. Two transcript variants encoding different isoforms have been found for this gene. [provided by RefSeq, Jul 2014] (NCBI Entrez Gene Database, 1643)

Genes (503):
ABL1, ADSL, ALDH7A1, ALDH9A1, ALKBH2, ALPP, ALYREF, AMBRA1, ANKFY1, ANXA2, APOBEC3C, APTX, AR, ARCN1, ARHGEF11, ARID1B, ARID3A, ARID3B, ASCC3, ASF1A, ASNS, ASPH, ATF2, ATIC, ATXN2,
ATXN2L, BANF1, BEND3, BTBD1, BTBD2, BTBD9, C19orf53, C1QBP, CALR, CAMSAP3, CAND1, CAPRIN1, CBR1, CCDC59, CCDC86, CDKN1A, CDT1, CELF1, CENPV, CGGBP1, CHD8, CIRBP, CKS1B, CLK3, CLPB,
CMAS, CNBP, COLGALT1, COP1, COPA, COPG1, COPS2, COPS3, COPS4, COPS5, COPS6, COPS7A, COPS7B, COPS8, COPS9, CPSF6, CPSF7, CRBN, CRCP, CSDE1, CSTF1, CSTF2, CSTF3, CTCF, CUL1,
CUL2, CUL3, CUL4A, CUL4B, CUL5, DAPK1, DAZAP1, DCAF1, DCAF10, DCAF11, DCAF12, DCAF15, DCAF16, DCAF17, DCAF4, DCAF5, DCAF6, DCAF8, DCLRE1C, DDA1, DDB1, DDX1, DDX18, DDX3X, DDX5,
DDX55, DDX56, DECR2, DHX30, DHX9, DIS3, DIS3L2, DNAJC9, DTL, DTYMK, DUS3L, E2F1, ECHS1, EHHADH, EIF4H, ELAVL1, ELF1, ELOC, EMD, EP300, ERCC8, ERI1, ESD, ETFA, EWSR1,
EXOSC1, EXOSC2, EXOSC4, EXOSC5, EXOSC6, EXOSC7, FARSB, FBL, FBXO11, FBXO17, FBXO22, FBXO44, FBXO46, FBXO7, FBXW9, FEM1B, FGFBP1, FIP1L1, FKBP4, FN1, FOXK1, FOXK2, FUBP1, FUBP3, FUS,
G3BP1, G3BP2, GEMIN5, GLUD1, GMPS, GPS1, GRK5, GRSF1, GRWD1, GTF2I, H1-0, H1-10, H1-2, H1-4, H1-5, H2AC20, H2BC1, H2BC21, H3C15, H4C6, HADHA, HDAC1, HDLBP, HELZ, HMGA1,
HMGA2, HMGB1, HMGB2, HMGB3, HNF1A, HNRNPA0, HNRNPA1, HNRNPA2B1, HNRNPA3, HNRNPAB, HNRNPC, HNRNPD, HNRNPDL, HNRNPF, HNRNPH1, HNRNPH3, HNRNPK, HNRNPL, HNRNPLL, HNRNPM, HNRNPR, HNRNPU, HP1BP3, HSPA1B, HSPA8,
HSPA9, IDH3A, IFI16, IGF2BP1, IGF2BP2, IGF2BP3, IMPDH2, IQGAP1, ISG15, KAT2B, KCTD3, KHSRP, KIFC1, KLF16, KLHL13, KLHL15, KLHL18, KLHL20, KLHL22, KLHL24, KLHL42, KLHL8, KLHL9, LAP3, LARS1,
LIG3, LIN28B, LIN7C, LLGL2, LRCH2, LRPAP1, LRPPRC, LRR1, LRRC14, LRRC59, LSM1, LSM14A, LSM14B, LSM2, LSM3, LTA4H, LUC7L2, LYZ, MACF1, MAP4, MARCKS, MARK2, MAZ, MCAT, MCM2,
MEIS1, METTL17, MGME1, MGMT, MOGS, MORF4L2, MPDZ, MPG, MRPL16, MRPS2, MRPS23, MRPS28, MRPS9, MSH2, MSH3, MSH6, MSI2, MTREX, MYH10, NAA38, NAMPT, NANS, NCOR2, NEDD8, NFAT5,
NONO, NOP9, NRBF2, NUCLEOLIN, NUDC, NUFIP2, NUSAP1, NXF1, OGDH, ONECUT1, PA2G4, PABPN1, PAGE1, PALM2AKAP2, PALS1, PARP1, PARP2, PATJ, PATL1, PATZ1, PBXIP1, PCBP1, PCBP2, PECR, PEG10,
PES1, PGK1, PHGDH, PML, PNKP, POC1B, POLB, POLG, POLG2, POLR1C, POLR1D, POLR2E, POLR2H, POLR3A, POLR3B, POLR3C, POLR3D, POLR3E, POLR3F, POLR3H, POLRMT, POP1, POU2F1, PPP1R12A, PPP4R3A,
PRKAA1, PRKDC, PSIP1, PSMA5, PSMB1, PSMB4, PSPC1, PTBP1, PTBP3, RAMAC, RANGAP1, RBBP5, RBM14, RBM17, RBM19, RBM3, RBM33, RBM39, RBM4, RBM42, RBMX, RBX1, RCN1, RECQL, REPIN1,
RFC1, RFC2, RFC3, RFC4, RFC5, RLF, RNASEH1, RNMT, RPA1, RPA2, RPA3, RPL17, RPL18, RPL19, RPL22, RPL23, RPL23A, RPL24, RPL26, RPL26L1, RPL27A, RPL31, RPL32, RPL35, RPL36A,
RPL38, RPL5, RPL8, RPS10, RPS11, RPS13, RPS14, RPS15A, RPS17, RPS18, RPS2, RPS23, RPS24, RPS25, RPS26, RPS27, RPS28, RPS29, RPS3, RPS3A, RPS4X, RPS4Y1, RPS4Y2, RPS6, RPS7,
RPS8, RPS9, RTCB, RTRAF, SART1, SEPTIN2, SEPTIN9, SERBP1, SET, SF3B1, SF3B2, SF3B3, SF3B4, SFPQ, SHKBP1, SHMT2, SKIC8, SKP2, SLIRP, SMARCA5, SMARCAL1, SND1, SNRNP200, SNRNP40, SNRPD3,
SOX15, SOX9, SPATS2L, SRM, SRP14, SRP9, SRSF2, SRSF3, SRSF4, SRSF5, SRSF6, SRSF7, SSB, SSBP1, SSRP1, STOM, STRAP, SUB1, SUMO1, SUMO2, SUMO3, SUPT3H, SYNCRIP, SYNE1, TAF15,
TARDBP, TARS1, TFAM, TFPI, THAP11, THRAP3, TIA1, TIAL1, TMEM214, TOP1, TOPORS, TOR1AIP2, TRMT112, TRMT6, TRMT61A, TRPC4AP, TSLIG2, TSLIG3A, TSLIG3B, TSR1, TTN, U2AF1, U2AF2, UBA52, UBC,
UCHL3, UHRF1, USP10, USP24, USP40, USP53, WARS1, WDR26, WDR5B, WDR76, WDR82, WDTC1, XPA, XPC, XRCC1, XRCC5, XRCC6, XRN2, YBX1, YBX3, ZC2HC1A, ZC3H15, ZC3HAV1, ZCCHC8, ZFP91,
ZNF106, ZNF787, ZYG11B

Link: http://www.ncbi.nlm.nih.gov/gene/1643
